Organism: Homo sapiens
Source: ChEA3 tissue library, liver
Content: genes co-expressed with the factor in samples of this tissue

Co-expressed genes (300):
CRX, AC073065.3, RP11-307A17.2, FAAP24, DRAXIN, RPS6KA5, RP11-124D2.7, MORN3, LRTOMT, ZBTB8B, ZNF382, MRPS17P1, RP4-701O16.5, GPR82, ASB18, ZNF556, RP11-270M14.1, NANOG, ZBTB8A, SLC35E3, NME7, ZNF791, CCNB3P1, AC009967.3, RSPH3,
TAS2R4, RP11-229P13.2, SLC52A1, NPFFR1, ZNF793, ZNF8, ZNF492, NEK5, SAG, ZNF99, ZNF506, C2orf81, PDZD7, ZNF554, C8orf34, RP11-310N16.1, RP11-648O15.1, CHST6, ZNF347, RP11-1016B18.1, AC110926.4, LRRC57, ELOCP33, C2CD3, RBM22P2,
PCDHA9, FAM227A, TMEM236, OR7D2, USP8, CYP4F8, P2RX5-TAX1BP3, MRPL42, ORC6, ZNF101, BCAS4, SLC36A2, RP11-44D5.1, TCF23, IZUMO1, AC074019.2, RP11-586D19.1, AC007040.11, IGHVII-30-43, RP11-570L14.1, KCNA7, INO80C, RP11-809N15.3, ZNF716, PSPN,
MYT1L, ZBTB3, PLA2G2C, ZNF283, BBIP1, LRRD1, RP11-339B9.1, TERB1, AP4S1, METTL2B, ANKRD36B, ATP1A4, NOS1, CTD-2521M24.4, ICA1L, ZNF665, AC017081.1, AC017081.3, PRLHR, WDR31, AC010287.1, IZUMO2, AP006285.1, AP006285.2, RP11-346I3.2,
RP11-386I23.1, HAP1, EXOSC6, RP5-1000K24.2, RPL21P135, RP11-15G8.1, ACOT11, RP11-624J6.2, GSTO2, TSPAN10, CTB-167G5.6, LINC02210, CCDC122, LRRC74B, UQCRHL, HMGB1P39, ZIM3, HINFP, KPNA5, RNFT2, AC004813.1, ZNF726, RP11-617J18.1, CFAP97D1, ZNF843,
SLC9A4, ZNF483, RP11-111M22.2, RPS20P22, ZNF835, DMC1, CACNG8, ZC3H12D, DISP2, NOS2P3, SCN3B, CTRC, MTRFR, ZNF26, RP11-2I17.1, RPS6P20, SLC24A4, C9orf85, ZBTB25, ORC4, TLL2, TSLIG3C, ARL17B, TCEANC2, OPHN1,
GUSBP3, RP5-961K14.2, PPP5D1P, CFAP251, NACA4P, YWHAQP5, ASTN2, BSND, TMEM213, MTCO1P25, RP11-483G21.3, SMAD2, MOBP, SPINK9, TSSC2, SLC7A14, MIPOL1, RP11-77H9.1, RP11-531F16.3, PCDHGA8, RBFOX3, COL28A1, ZNF766, ZNF829, KCTD19,
RASEF, TBC1D8B, AC004953.1, ZNF431, PCDH11X, WBP2NL, POTEKP, BCL2L15, POU5F1B, ODCP, RP11-583F2.1, TMEM145, PMCHL1, CHST12, KCNK6, KIR3DX1, DDX50P1, CFAP107, AGO3, ZNF620, FAM234B, PCBD2, AL354828.1, MGAT4C, MCF2L2,
PACRGL, EYS, AL049794.1, C1orf167, TRMT10B, RP11-1348G14.1, OPRD1, RNF222, AC073333.1, PABIR3, ADGRD2, SPC25, SLC19A4P, SSBP2, C4orf36, ATG10, MEIOC, AC010886.2, ATP9B, AC111200.2, SMPD2, HRH4, E2F3P2, AL353898.1, FAM241A,
PCDHGA6, RP11-169L17.3, ATXN3, RPAP2, NOPCHAP1, ZNF426, CTCFL, SLC60A2, AL354828.2, BNIP3P28, TMEM210, RP11-512F24.1, RP11-804M7.1, NOTO, RPLP1P11, AC016712.1, SLITRK5, PANO1, CSPG4P12, CRYBB2P1, CRLF3, SLC24A2, ATP5MGL, TMPRSS12, RP11-391L3.5,
RP5-859M6.1, POU5F2, LDHAL6CP, TMEM78, ZNF891, IGHVII-20-3, AIMP1P1, CLEC3A, RPSAP36, RIMS2, NIBAN3, XRCC2, CICP27, ZKSCAN3, GAPDHP61, ZNF90, GYG2P1, HTN1, GABPB2, LRRTM4, PLEKHD1, CTB-134H23.3, CFAP299, GSG1, RPL21P4,
OLA1P2, RP11-566K19.12, RP11-153I24.5, AF111168.1, MLANA, ZNF527, HELB, RDH13, AVL9, CDKAL1, TMEM45A, ZNF70, STPG1, KCNJ14, MAPKAPK5, ZNF440, SPIB, DOCK8-AS1, KCNC4, DLEU1, VENTXP4, ZNF850, RP11-24B13.2, DIRAS2, ZNF585B

Transcription factor: ZNF713 (zinc finger protein 713)
